SADDAN
Homo sapiens, Rat Genome Database disease ontology annotations

A syndrome characterized by severe achondroplasia, developmental delay and acanthosis nigricans that has material basis in heterozygous mutation in the FGFR3 gene on chromosome 4p16.

Identifier: DOID:0111158
Synonyms: SADDAN dysplasia; SADDAN dysplasias; severe achondroplasia with developmental delay and acanthosis nigricans
Parent terms: is a autosomal dominant disease; is a syndrome; is a achondroplasia
Evidence codes: IAGP association of genotype and phenotype

Genes annotated directly (1):
- FGFR3 (fibroblast growth factor receptor 3): IAGP from OMIM; IAGP from ClinVar PMID:10; IAGP from ClinVar PMID:10053006; 6 more
